BIOCARTA_IRES_PATHWAY
Rattus norvegicus, MSigDB C2, Enrichment Map gene sets

Note: members projected from human orthologs

Genes (7):
Eif4g1 Eif4a2 Eif3a Eif4e Eif4g2 Eif4g3 Eif4a1
